GO term: mRNA export from nucleus
Species: Xenopus tropicalis
Database: Gene Ontology annotations
Description: The directed movement of mRNA from the nucleus to the cytoplasm.
Identifier: GO:0006406
Synonyms: mRNA export from cell nucleus; mRNA export out of nucleus; mRNA transport from nucleus to cytoplasm; mRNA-nucleus export
Parent terms: is a RNA export from nucleus; is a mRNA transport; part of gene expression
Child terms with annotated genes: poly(A)+ mRNA export from nucleus (14)
Aspect: biological process
Evidence codes: IBA biological aspect of ancestor; IEA electronic annotation; ISS sequence or structural similarity

Genes annotated directly (6):
- fmr1 (fragile X messenger ribonucleoprotein 1): acts upstream of or within, ISS
- fyttd1 (forty-two-three domain containing 1): acts upstream of or within, IEA; ISS
- LOC100497901 (UAP56-interacting factor): acts upstream of or within, IEA | involved in, IBA
- ncbp1 (nuclear cap binding protein subunit 1): acts upstream of or within, IEA; ISS | involved in, IBA
- thoc2 (THO complex 2): acts upstream of or within, IEA | involved in, IBA
- thoc3 (THO complex 3): acts upstream of or within, IEA | involved in, IBA

Genes annotated directly: acts upstream of or within, IEA (6):
- nup214 (nucleoporin 214)
- eny2 (enhancer of yellow 2 homolog)
- LOC100490733 (nuclear RNA export factor 1)
- gle1 (GLE1, RNA export mediator)
- sem1 (SEM1 26S proteasome subunit)
- nxf1 (nuclear RNA export factor 1)

Genes annotated directly: involved in, IBA (12):
- alyref (Aly/REF export factor)
- ddx39a (DEAD-box helicase 39A)
- ddx39b (DEAD-box helicase 39B)
- mcm3ap (minichromosome maintenance complex component 3 associated protein)
- nup107 (nucleoporin 107kDa)
- nup85 (nucleoporin 85kDa)
- nup88 (nucleoporin 88kDa)
- thoc1 (THO complex 1 protein)
- thoc5 (THO complex 5)
- thoc6 (THO complex 6)
- thoc7 (THO complex 7)
- tpr (translocated promoter region, nuclear basket protein)

Further genes annotated to more specific terms (10):
poldip3 sarnp pcid2 ddx25 zc3h11a nup93 nup133 ddx19b nxt2 iws1
